GO term: protein localization to chromosome, telomeric region
Species: Macaca mulatta
Database: Gene Ontology annotations
Description: Any process in which a protein is transported to, or maintained at, the telomeric region of a chromosome.
Identifier: GO:0070198
Synonyms: protein localisation to chromosome, telomeric region; protein localization to telomere
Parent terms: is a protein localization to chromosome
Aspect: biological process
Evidence codes: IBA biological aspect of ancestor; IEA electronic annotation

Genes annotated directly (4):
- ACD (ACD shelterin complex subunit and telomerase recruitment factor): involved in, IBA; IEA
- ANKRD66 (ankyrin repeat domain 66): involved in, IBA
- TERF2 (telomeric repeat binding factor 2): involved in, IBA; IEA
- TNKS (tankyrase): involved in, IEA; IBA

Genes annotated directly: involved in, IEA (8):
TINF2, TERF2IP, ATR, ATRX, TPP1, SOX7, TNKS2, XRCC5
